# paracellular tight junction channel activity

Organism: Xenopus tropicalis
Source: Gene Ontology annotations
Aspect: molecular function
Evidence codes: IBA biological aspect of ancestor

Enables size- and charge-selective transport of solutes through a tight junction barrier paracellularly, across the epithelium.

Genes annotated directly: enables, IBA (11):
cldn8.4, LOC100496232, cldn17, cldn16, cldn2, cldn8.2, cldn15, cldn8.3, cldn19, cldn8, cldn17.3

Identifier: GO:0160187
Synonyms: claudin pore
Parent terms: is a transporter activity
